Set: transcription export complex
Species: Homo sapiens
Database: Harmonizome dataset COMPARTMENTS Text-mining Protein Localization Evidence Scores
Description: The transcription export (TREX) complex couples transcription elongation by RNA polymerase II to mRNA export. The complex associates with the polymerase and travels with it along the length of the transcribed gene. TREX is composed of the THO transcription elongation complex as well as other proteins that couple THO to mRNA export proteins. The TREX complex is known to be found in a wide range of eukaryotes, including S. cerevisiae and metazoans. (Gene Ontology, GO_0000346)
Set type: cellular component
Association: protein-cellular component associations from automated text-mining of biomedical literature
Measurement: association by text-mining

Genes (41):
- THOC1 (THO complex subunit 1)
- THOC5 (THO complex subunit 5)
- SARNP (SAP domain containing ribonucleoprotein)
- THOC6 (THO complex subunit 6)
- NXF1 (nuclear RNA export factor 1)
- THOC2 (THO complex subunit 2)
- TREX2 (three prime repair exonuclease 2)
- ZC3H18 (zinc finger CCCH-type containing 18)
- DDX39B (DExD-box helicase 39B)
- THOC7 (THO complex subunit 7)
- NFX1 (nuclear transcription factor, X-box binding 1)
- HOXB3 (homeobox B3)
- DDX39A (DExD-box helicase 39A)
- CBX2 (chromobox 2)
- NUTF2 (nuclear transport factor 2)
- CPSF6 (cleavage and polyadenylation specific factor 6)
- NXT1 (nuclear transport factor 2 like export factor 1)
- SRSF3 (serine and arginine rich splicing factor 3)
- RPS5 (ribosomal protein S5)
- ALYREF (Aly/REF export factor)
- RNGTT (RNA guanylyltransferase and 5'-phosphatase)
- RAE1 (ribonucleic acid export 1)
- PRPF19 (pre-mRNA processing factor 19)
- UBE2D2 (ubiquitin conjugating enzyme E2 D2)
- LEMD3 (LEM domain containing 3)
- AICDA (activation induced cytidine deaminase)
- NUP153 (nucleoporin 153)
- UBE2H (ubiquitin conjugating enzyme E2 H)
- H2BC18 (H2B clustered histone 18)
- H2BC26 (H2B clustered histone 26)
- H2BC9 (H2B clustered histone 9)
- H2BC5 (H2B clustered histone 5)
- LGALS1 (galectin 1)
- H2BC4 (H2B clustered histone 4)
- H2BC7 (H2B clustered histone 7)
- H2BC1 (H2B clustered histone 1)
- CDK9 (cyclin dependent kinase 9)
- DDX19B (DEAD-box helicase 19B)
- ACIN1 (apoptotic chromatin condensation inducer 1)
- EMD (emerin)
- HSPA4 (heat shock protein family A (Hsp70) member 4)
